Transcription factor: CREB3L2 (cAMP responsive element binding protein 3 like 2)
Species: Homo sapiens
Database: ChEA3 tissue library, all tissues
Content: genes co-expressed with the factor in samples of this tissue

Co-expressed genes (300):
SEC24D TRAM2 RRBP1 HDLBP CALU TMEM214 ARCN1 FNDC3B LAMC1 SEC61A1 TPM4 FN1 TGOLN2 CKAP4 EXT1 CRIM1 PARVA SLC39A7 SH3PXD2A EVC SURF4 PLOD2 EHD2 NID1 LMAN1
LAMB1 PALM2AKAP2 ITGB1 OSMR FRMD6 RAPH1 GREM1 MYOF ATP2B4 TEAD1 FAM114A1 GNG12 NOMO1 NDST1 CHPF2 TIMP2 TBX3 PLBD2 HEG1 NOMO2 PLOD1 DDR2 FKBP10 P4HB AFF4
CREB3L1 SNX33 UBR4 CAVIN1 GORASP2 ACTN4 LASP1 BPNT2 SEC31A RAB11FIP5 FBN1 LOXL2 ACTN1 SLC12A4 KDELR2 CTNND1 ELL2 ZBTB38 TRIO LMO7 TMEM131 MYO1C NFAT5 ANKRD52 MYH9
CALD1 KIRREL1 PDIA4 GANAB COL12A1 LOX SLC39A14 ZDHHC5 DPP4 CCND1 FSTL1 UGGT1 PRRX1 COL6A3 SEC24A VASN TM9SF4 CCN2 HSP90B1 OSBP SYNJ2 COL5A1 MXRA7 AFF1 MYLK
JCAD MYO1D LTBP2 GBF1 PXDN MICAL2 SND1 CALR ITPRIPL2 ARFGEF2 NFIC ATRN CDK12 ERGIC1 COL6A1 FKBP9 MXRA8 SEC16A SLC7A1 PLOD3 ESYT2 TRAM1 SGMS2 LRP1 PTPRK
PPIB PTPN14 PDGFRB MAN1A1 AC090094.1 ALDH1L2 SCARF2 POM121 C11orf24 LAMB2 PGRMC2 SSR3 ADGRA2 MMP2 GOLGA3 THBS1 SERPINH1 SUPT6H RAI14 ABL1 DAB2 RREB1 LRRC59 SH3BP4 LARP1
COPG1 COBLL1 SSTR1 HUWE1 ARHGAP35 LIMA1 PCDHGB5 MLEC CLIC4 BGN COL1A1 TRIP12 B4GALT1 AFAP1 MMP14 SRCAP CTHRC1 MARVELD1 SYDE1 GALNT10 B3GNT9 SLC38A2 KDELR3 EFEMP2 PALLD
NID2 PDIA3 EMILIN1 NFE2L1 COPA TLN1 COL6A2 PRPF8 EPB41L2 CDC42BPB ZFP91 HSPA5 CD248 ZNF469 VEGFC FLNB ADAMTS2 NIBAN2 LPP EPAS1 TAGLN SRPRA SMAD3 ARSJ HYOU1
KDELR1 SELENON SNX9 TM9SF3 AP1G1 TNS3 OXTR PDIA6 ABCC1 TNFRSF21 MXRA5 MGAT5 TGFBR2 PTK7 ATP8B1 CPD DSP RALGAPB PAPSS2 DAP NUP98 ADAM9 CCDC6 POFUT2 LOXL1
CANX FGF5 MOGS SHC1 CAPNS1 KIF13A CLMP SRRM2 SMTN SEL1L ITGBL1 PKD2 FAM120A COL27A1 DAG1 TGFBR3 UBE3C MYL9 SSC5D FLNA SIPA1L3 KANK2 IL6ST WDR1 UBE2Z
CD109 PICALM EPG5 GOLGB1 ADAMTS12 TACC1 COL16A1 MYO1B ALCAM GALNT5 POFUT1 CSPG4 MBNL2 LATS2 CNOT1 UBP1 CITED2 TXNDC11 BHLHE40 GPR107 ARHGEF17 GALNT2 DSG2 SLC7A2 TNS1
FOXP4 HTT SZRD1 CCN1 MRC2 LTBP1 NAV2 TMEM248 RNF128 ABCC8 CDH11 RUNX1 CHPF PCOLCE NR1D1 ADAMTS1 IL13RA1 CAPN2 SEC23A BMPR2 CYB5R3 KHNYN EFCAB14 APLP2 VCL
